Organism: Homo sapiens
Source: miEAA, NPInter mature

microRNAs (8):
- hsa-miR-103a-2-5p
- hsa-miR-107
- hsa-miR-15a-3p
- hsa-miR-15b-3p
- hsa-miR-3182
- hsa-miR-361-3p
- hsa-miR-497-3p
- hsa-miR-922

microRNA set: SIGLEC7
